# TG(18:1(11Z)/18:4(6Z,9Z,12Z,15Z)/18:1(11Z))

Organism: Homo sapiens
Source: Harmonizome dataset HMDB Metabolites of Enzymes
Set type: metabolite
Association: protein-metabolite associations by manual literature curation
Measurement: association by literature curation

Genes (34):
- APOA1 (apolipoprotein A1)
- APOA4 (apolipoprotein A4)
- APOA5 (apolipoprotein A5)
- APOB (apolipoprotein B)
- APOC3 (apolipoprotein C3)
- APOE (apolipoprotein E)
- CD36 (CD36 molecule (CD36 blood group))
- CEL (carboxyl ester lipase)
- CES1 (carboxylesterase 1)
- CETP (cholesteryl ester transfer protein)
- CPT1A (carnitine palmitoyltransferase 1A)
- CPT1B (carnitine palmitoyltransferase 1B)
- CPT2 (carnitine palmitoyltransferase 2)
- DGAT1 (diacylglycerol O-acyltransferase 1)
- DGAT2 (diacylglycerol O-acyltransferase 2)
- LIPA (lipase A, lysosomal acid type)
- LIPC (lipase C, hepatic type)
- LIPE (lipase E, hormone sensitive type)
- LIPF (lipase F, gastric type)
- LIPG (lipase G, endothelial type)
- LPL (lipoprotein lipase)
- MGLL (monoglyceride lipase)
- MOGAT1 (monoacylglycerol O-acyltransferase 1)
- MOGAT2 (monoacylglycerol O-acyltransferase 2)
- MOGAT3 (monoacylglycerol O-acyltransferase 3)
- MTTP (microsomal triglyceride transfer protein)
- P4HB (prolyl 4-hydroxylase subunit beta)
- PLB1 (phospholipase B1)
- PNLIP (pancreatic lipase)
- PNLIPRP1 (pancreatic lipase related protein 1)
- PNLIPRP2 (pancreatic lipase related protein 2 (gene/pseudogene))
- PNPLA3 (patatin like domain 3, 1-acylglycerol-3-phosphate O-acyltransferase)
- PNPLA4 (patatin like domain 4, phospholipase and triacylglycerol lipase)
- SLC27A1 (solute carrier family 27 member 1)

Link: http://www.hmdb.ca/metabolites/HMDB49576
